Organism: Rattus norvegicus
Source: Rat Genome Database, Mammalian Phenotype annotations

Genes whose perturbation gives this phenotype (1):
- Lepr (leptin receptor): PMID:27465994

Phenotype: abnormal glomerular filtration barrier morphology
any structural anomaly of the highly specialized blood filtration interface that displays a high conductance to small and midsized solutes in plasma but retains relative impermeability to macromolecules; its integrity is maintained by physicochemical and signalling interplay among its three core constituents -- the fenestrated endothelium of the glomerular capillaries, the glomerular basement membrane, and the filtration slits of the visceral epithelial cell (podocyte)
Identifier: MP:0011855
Synonyms: abnormal GFB morphology
Parent terms: is a abnormal renal glomerulus morphology
